# CDK2 (cyclin dependent kinase 2)

Organism: Homo sapiens
Source: KEA3, PhosD.All library
Content: substrates predicted by PhosD

Predicted substrates (1114):
ABCC1, ABL1, ACP5, ACVR1B, ADAR, AEBP2, AHNAK, AKAP1, AKAP13, AKAP8, AKT1, AKT2, AKT3, ALK, AMPH, ANAPC2, ANAPC4, ANK2, ANK3, ANKFY1, ANKRD2, ANKRD26, ANKRD28, ANKRD44, AP1B1,
AP2A1, APAF1, APBA1, APC, APTX, AR, ARF1, ARF4, ARF6, ARFGEF1, ARFGEF2, ARHGEF17, ARHGEF5, ARHGEF6, ARHGEF7, ARID1A, ARID3A, ARID3B, ARID4A, ARID4B, ARID5A, ARIH2, ARL3, ASAP1, ASB2,
ASB8, ATAD2, ATAD3A, ATF2, ATM, ATP5F1B, ATR, AURKA, AURKB, AURKC, BACH1, BAHD1, BAIAP2L1, BARD1, BAZ1B, BCAR1, BCL3, BCL6, BDP1, BIN1, BIRC6, BMI1, BMX, BNC2, BPTF,
BRAP, BRAT1, BRCA1, BRD1, BRF1, BRPF1, BRPF3, BTBD2, BTK, BTRC, BUB1B, BUB3, BZW1, CABLES1, CABLES2, CABYR, CAMK2A, CAMK2G, CAND1, CASK, CASKIN1, CASP8AP2, CBL, CBLL1, CBX1,
CBX2, CBX4, CBX5, CBX8, CCNA1, CCNA2, CCNB1, CCNB2, CCNB3, CCNC, CCND1, CCND2, CCND3, CCNE1, CCNG1, CCNG2, CCNH, CCNJ, CCNK, CCNT1, CCNT2, CDC14B, CDC20, CDC34, CDC42,
CDC5L, CDC6, CDC7, CDK1, CDK11A, CDK11B, CDK13, CDK14, CDK15, CDK16, CDK18, CDK19, CDK2, CDK20, CDK3, CDK4, CDK5, CDK5R1, CDK6, CDK7, CDK8, CDK9, CDKN2A, CDKN2C, CDKN2D,
CDX2, CDYL, CEBPZ, CENPC, CEP170, CEP43, CHAF1B, CHD3, CHD4, CHD8, CHD9, CHEK1, CHEK2, CHFR, CHKA, CHUK, CILK1, CIT, CLK3, CLTC, CLTCL1, CNKSR2, COP1, COPA, COPB1,
COPG1, COPS2, COPS3, COPS4, CORO1A, CRK, CSE1L, CSNK1A1, CSNK1D, CSNK1E, CSNK1G2, CSNK2A1, CSNK2A3, CSTF1, CTCF, CTDP1, CTNNB1, CTNNBL1, CTTN, CUL1, CUL2, CUL3, CUL4A, CUL4B, CUL5,
CUL7, CUL9, CUX1, CXXC1, DAPK1, DAPK3, DAXX, DBF4, DCAF1, DCAF7, DDB1, DGKZ, DHX15, DHX8, DLG1, DLG2, DLG3, DLG4, DMTF1, DNAAF5, DNAH2, DNAJC13, DNMT1, DNMT3A, DNMT3B,
DOCK4, DRG1, DUSP26, DVL1, DVL2, DYNC1H1, DYNC1I1, DYRK1A, DYRK1B, DYRK2, DZIP1, DZIP3, E2F1, E2F2, E2F3, E2F4, E2F5, E2F6, ECT2, EED, EEF1A1, EEF2, EEF2K, EFTUD2, EGFR,
EGR1, EHMT1, EHMT2, EIF2AK2, EIF2S1, EIF2S3, EIF3A, EIF3B, EIF3C, EIF3E, EIF3I, EIF3M, EIF4G1, EIF4G3, EIF5A, EIF5A2, EIF5B, EIPR1, ELF1, ELF4, ELK1, ELK4, ELMO2, ELOC, EMX1,
ENC1, EP400, EPHA2, EPHA3, EPHB2, ERBB2, ERBB4, ERBIN, ERG, ESR1, ESR2, ESRRA, ETNK2, ETS1, ETS2, ETV5, EXOSC7, EXOSC8, EZH1, EZH2, FBXL18, FBXO11, FBXO21, FBXO25, FBXO3,
FBXO4, FBXO42, FBXO44, FBXO45, FBXO46, FBXO6, FBXW11, FBXW4, FBXW7, FBXW8, FGD6, FGFR2, FGR, FLI1, FMNL1, FOXG1, FOXH1, FOXL2, FOXO1, FOXO3, FOXO4, FRK, FRMPD4, FYN, GATA1,
GATA2, GATA3, GATA4, GCN1, GFI1, GID8, GIPC1, GIT2, GLIS2, GLS2, GNB1, GNB2, GNB4, GPATCH8, GPN1, GPS1, GRB2, GRIP1, GRK5, GRWD1, GSK3B, GTF2B, GTF2E1, GTF2E2, GTF2H2,
GTF3C2, GTPBP4, GZF1, H1-0, H1-1, H1-10, H1-2, H1-3, H1-5, HBP1, HDAC6, HDX, HGS, HHEX, HIC1, HINFP, HIPK1, HIPK2, HIPK3, HIPK4, HIRA, HIVEP2, HLTF, HLX, HMGB1,
HMGB2, HNF1A, HNF4A, HOXA1, HOXA10, HOXA11, HOXA5, HOXA7, HOXC11, HRAS, HSP90AA1, HSP90AB1, HSP90B1, HTT, HUWE1, IBTK, IFI16, IGF1R, IKBKB, IKBKE, IKZF1, IKZF3, ING1, ING2, ING3,
ING4, ING5, INSR, IPO11, IPO5, IPO7, IPO9, IRF1, IRF3, IRF7, ISL1, JADE1, JADE2, JADE3, JAK1, JAK2, JARID2, JUP, KANK1, KAT5, KAT6A, KAT6B, KAT7, KAT8, KCNA1,
KCNA2, KCNA3, KCNA4, KCNA5, KCNC1, KCTD17, KCTD2, KCTD20, KCTD5, KDM1A, KDM2A, KDM2B, KDM4A, KDM4B, KDM5A, KDM5B, KDM5C, KDR, KEAP1, KIF13A, KIF13B, KIF1A, KIF1B, KLF5, KLF6,
KLF9, KLHL12, KLHL20, KLHL9, KMT2A, KMT2B, KMT2C, KMT2D, KMT2E, KMT5A, KMT5C, KPNA1, KPNA2, KPNA4, KPNA5, KPNA6, KPNB1, L3MBTL1, LARP1, LATS2, LBR, LCK, LCOR, LEF1, LIG1,
LIG3, LIG4, LIN7A, LIN7C, LLGL1, LMTK1, LMTK2, LONRF1, LRRK2, LYN, LZTR1, MAGI2, MAP2K2, MAP2K4, MAP3K1, MAP3K14, MAP3K20, MAP3K3, MAP3K7, MAP4K4, MAPK1, MAPK10, MAPK11, MAPK12, MAPK14,
MAPK15, MAPK3, MAPK6, MAPK7, MAPK8, MAPK8IP2, MAPK9, MAPKAPK2, MAPKAPK3, MAPKAPK5, MARCHF2, MATK, MATR3, MCM2, MCM4, MCM5, MCM6, MCM7, MCM8, MCRS1, MDC1, MDM4, MECOM, MED16, MELK,
MIB1, MID1, MIDEAS, MKI67, MKNK2, MKRN1, MLH1, MMS19, MNAT1, MNDA, MORF4L1, MPDZ, MRE11, MRPL11, MRPS5, MRPS9, MSL2, MST1R, MSX1, MTA1, MTA2, MTA3, MTF2, MTMR4, MTOR,
MUL1, MYB, MYBBP1A, MYBL2, MYLK2, MYO16, MYO7A, NABP2, NAV2, NBN, NCAPG, NCK1, NCOR1, NCOR2, NEDD9, NEK2, NEK6, NF1, NFATC1, NFATC4, NFIC, NFIX, NFKB1, NFKBIA, NHERF2,
NLK, NOC2L, NOM1, NOTCH1, NOTCH4, NPAT, NPM1, NPM3, NR0B1, NR0B2, NR1H4, NR1I2, NR2C1, NR2C2, NR2E3, NR2F1, NR2F6, NR3C1, NR4A1, NSD1, NSD2, NUAK1, NUFIP1, NUP214, ORC1,
ORC4, OSBPL1A, PA2G4, PAFAH1B1, PAK1, PAK6, PALB2, PAN2, PARD3, PARD3B, PARD6B, PARP1, PARP4, PATZ1, PAX2, PAX5, PAX6, PAX7, PAX8, PAXIP1, PBK, PCGF6, PDLIM1, PDLIM7, PDS5A,
PEG3, PEX6, PGR, PHC1, PHC2, PHF1, PHF12, PHF20, PHKG2, PHRF1, PIAS3, PIAS4, PIK3CA, PIK3CB, PIK3R1, PIK3R2, PIM1, PJA1, PJA2, PKMYT1, PLAG1, PLAGL1, PLCG1, PLEKHF2, PLK1,
PLK3, PLRG1, PML, PMS2, PNKP, POLL, POLR2G, POLR2H, POTEE, POU1F1, POU2F1, POU2F2, POU4F2, POU5F1, PPARG, PPFIBP1, PPP1CA, PPP1CB, PPP1CC, PPP1R12A, PPP1R12C, PPP1R13B, PPP1R13L, PPP1R16A, PPP1R8,
PPP1R9A, PPP1R9B, PPP2CA, PPP2R1A, PPP2R1B, PPP2R2A, PPP2R2B, PPP2R5A, PPP2R5C, PPP2R5E, PPP3CA, PPP4C, PPP5C, PPP6C, PRAM1, PRDM16, PRDM2, PRDM4, PREX1, PREX2, PRKACA, PRKACB, PRKAR1A, PRKAR1B, PRKAR2A,
PRKCA, PRKCB, PRKCD, PRKCH, PRKCI, PRKCZ, PRKD1, PRKDC, PRKX, PRMT2, PRMT3, PROX1, PRP4K, PSKH1, PSMC3, PSMC4, PSMC5, PSMC6, PSMD1, PSMD10, PSMD11, PSMD12, PSMD2, PSMD3, PSMD6,
PSMD9, PTK2, PTP4A3, PTPN1, PTPN14, PTPN6, RAB11B, RAB15, RAB27A, RAB38, RAB4A, RAB5C, RAC1, RAC3, RACK1, RAD17, RAD18, RAD51, RADIL, RAE1, RAF1, RAN, RANBP6, RANBP9, RAP1B,
RARA, RARB, RARG, RASA1, RASL12, RB1, RBAK, RBBP4, RBBP5, RBBP6, RBBP7, RBBP8, RBCK1, RBL1, RBL2, RBX1, RCHY1, RCOR1, REL, RELA, RELB, REPIN1, REV1, RFC1, RFC2,
RFC3, RFC4, RFFL, RFWD3, RFX4, RGS3, RHOBTB3, RHOC, RICTOR, RIF1, RIMBP2, RING1, RIOK2, RIPK1, RIPK3, RIT1, RLIM, RND3, RNF111, RNF125, RNF128, RNF14, RNF144B, RNF2, RNF20,
RNF31, RNF34, RNF39, RNF40, RNF7, RNF8, RNGTT, RORA, RORC, RPA1, RPA2, RPA3, RPL12, RPL3, RPL8, RPS11, RPS16, RPS2, RPS23, RPS28, RPS6KA1, RPS6KA3, RPS6KA5, RRAS2, RRP12,
RUNX1, RUNX2, RUNX3, RUVBL1, RUVBL2, RWDD4, RXRA, RXRB, RXRG, RYK, SAMHD1, SATB1, SATB2, SCML2, SCYL2, SDCBP, SEMA4C, SETD2, SETD7, SETDB1, SF3A2, SF3B1, SF3B3, SGK3, SH3GL1,
SH3RF2, SHPRH, SIRT1, SIRT2, SIRT3, SIRT6, SIRT7, SKIC8, SKP1, SKP2, SMAD1, SMAD2, SMAD3, SMAD4, SMAD5, SMAD7, SMAD9, SMARCA1, SMARCA5, SMARCC1, SMARCC2, SMARCE1, SMG1, SMN1, SMNDC1,
SMYD2, SMYD3, SNAI1, SNAI2, SNCAIP, SND1, SNIP1, SNRNP200, SNRNP40, SORBS1, SOX2, SOX30, SOX4, SOX9, SP1, SP100, SP140, SP2, SP3, SPI1, SPOP, SPTA1, SPTAN1, SRC, SRPK1,
SRPK2, SSB, SSBP1, SSRP1, STAG1, STAM, STAT1, STAT3, STAT5A, STAT5B, STAT6, STK11, STK38, STK4, STRAP, STRN, STUB1, SUPT16H, SUPT6H, SUV39H1, SUZ12, SYTL2, SYVN1, TAF1C, TAF2,
TAF3, TAF5, TAF5L, TANC1, TAP1, TBL1XR1, TBL2, TBP, TBX2, TBX21, TCF20, TCOF1, TDRD1, TEC, TEP1, TERF1, TERF2IP, TFCP2, TFDP1, TFDP2, TGFBR1, TGFBR2, TGIF1, TGIF2, THAP11,
THOC3, THRA, THRB, TLE1, TLE4, TLK1, TLX2, TNK2, TONSL, TOP2A, TOP2B, TOPBP1, TOPORS, TOX4, TP53, TP53BP1, TP53BP2, TP53RK, TP63, TP73, TPX2, TRAF2, TRAF6, TRAP1, TRIB3,
TRIM15, TRIM21, TRIM24, TRIM25, TRIM27, TRIM28, TRIM32, TRIM33, TRIM39, TRIM42, TRIM46, TRIM59, TRIM62, TRIM69, TRIM74, TRIM8, TRIP12, TRPM7, TRRAP, TSC2, TSG101, TTK, TTN, TUFM, UACA,
UBE2A, UBE2B, UBE2D1, UBE2D2, UBE2D3, UBE2D4, UBE2E1, UBE2E2, UBE2E3, UBE2I, UBE2J1, UBE2K, UBE2L3, UBE2M, UBE2N, UBE2O, UBE2T, UBE2Z, UBE4B, UBP1, UBR1, UBR3, UBTF, UHRF1, UHRF2,
ULK1, UNC45A, UPF2, USP10, USP11, USP13, USP15, USP2, USP21, USP29, USP36, USP37, USP39, USP4, USP42, USP7, USP9X, VAV1, VAV2, VAV3, VCP, VDR, VRK1, VRK2, WDCP,
WDR1, WDR18, WDR26, WDR33, WDR36, WDR48, WDR5, WDR6, WDR81, WDR82, WEE1, WIPI1, WNK1, WRAP73, WSB2, WT1, XIAP, XPO1, XRCC1, YARS1, YBX1, YBX3, YY1, ZBTB11, ZBTB14,
ZBTB16, ZBTB17, ZBTB2, ZBTB3, ZBTB32, ZBTB38, ZBTB4, ZBTB7A, ZBTB9, ZCCHC14, ZEB1, ZEB2, ZFPM2, ZFYVE1, ZFYVE16, ZFYVE9, ZHX1, ZMIZ1, ZMYND11, ZNF148, ZNF16, ZNF24, ZNF280D, ZNF281, ZNF329,
ZNF350, ZNF366, ZNF385A, ZNF398, ZNF420, ZNF512B, ZNF622, ZNF638, ZNF668, ZNF676, ZNF8, ZNF827, ZNF83, ZSCAN21
